Cap-D3 (Chromosome associated protein D3)
Drosophila melanogaster, ChIP-Atlas target genes

Method: ChIP-seq peaks within 1 kb of the transcription start site, averaged over public experiments; at most 1,000 genes are listed

Genes ranked by mean peak score (616):
ORY, CG43711, His1:CG33813, His1:CG31617, Muc26B, Ubi-p63E, Ste12DOR, Maf1, Ste:CG33247, Ste:CG33237, CG32189, His4:CG33909, His4:CG33905, His4:CG33903, His4:CG33901, His4:CG33889, His4:CG33887, His4:CG33885, His4:CG33883, His4:CG31611, His3:CG33866, His3:CG33863, His3:CG33860, His3:CG33857, His3:CG33854,
His3:CG33851, His3:CG33848, His3:CG33845, His3:CG33842, His3:CG33839, His3:CG33836, His3:CG33833, His3:CG33830, His3:CG33827, His3:CG33824, His3:CG33821, His3:CG33818, His3:CG33815, His3:CG33812, His3:CG33809, His3:CG33806, His3:CG33803, His3:CG31613, CG11883, ap, EMC2B, His2B:CG33910, His2B:CG33902, His2B:CG17949, spir,
Ste:CG33243, Ste:CG33239, His2A:CG33829, His2A:CG33826, His2A:CG33823, His2A:CG33820, His2A:CG33817, His2A:CG33814, His2A:CG33808, His2A:CG31618, His1:CG33864, His1:CG33849, His1:CG33846, His1:CG33843, His1:CG33840, His1:CG33837, CG7900, Reg-2, His2B:CG33868, Snoo, His2A:CG33865, His2A:CG33862, His2A:CG33850, His2A:CG33847, His2A:CG33844,
His2A:CG33841, His2A:CG33838, His2A:CG33835, His2A:CG33832, His1:CG33801, CG7465, PH4alphaSG2, Jon99Fi, His2B:CG33904, His2B:CG33898, His2B:CG33896, His2B:CG33894, His2B:CG33892, His2B:CG33890, CG32188, CG45207, LysD, AGO2, His1:CG33804, Ste:CG33236, Cndp2, Ste:CG33238, mAcon2, His1:CG33852, His1:CG33807,
His1:CG33861, His1:CG33858, His1:CG33855, LysP, Ste:CG33246, Ste:CG33245, Ste:CG33244, Blimp-1, His4:CG33875, His4:CG33873, His4:CG33871, His4:CG33869, hbt, yin, CG2930, Tmep, Prosbeta5R2, Cpr30B, CG13113, His4:CG33881, His4:CG33879, His4:CG33877, Cdlc2, CG33922, Argl,
pelo, Akt, Jhbp15, yki, Cth, Glt, mms4, Nop10, nerfin-2, CG14676, Uvrag, His2B:CG33908, His2B:CG33906, His2B:CG33900, His2B:CG33888, His2B:CG33886, His2B:CG33884, His2B:CG33880, His2B:CG33878, His2B:CG33870, Muc30E, Strica, Tango11, Ccp84Aa, CG30398,
Ugt303B3, Svil, SteXh:CG42398, Amph, CG6125, CG12502, chk, Zip42C.1, CG6231, CG45491, CG45489, CG45486, CG45092, CG13102, pbl, Cpr62Bb, AGO1, Twdlbeta, tplus3a, kibra, mtSSB, ko, TwdlW, CG33271, CG33270,
CG31287, Ste:CG33242, Ste:CG33241, SdicB, SdicA, Sdic3, CG43679, CG43678, CG32984, CG18581, CG12310, CG14573, CG14568, dimm, CG15563, CG6912, CG3984, CG13042, mthl13, dpr20, Sytbeta, Rlip, Dhc93AB, SIFaR, Non2,
Wwox, Fbp2, CG42847, CG13040, mthl4, TwdlV, CG5180, CG31886, CG15922, CG11634, HHEX, Gapdh1, srp, CG9705, CG42540, mus302, exex, RpL12, CG7080, shn, Zip89B, Jhbp13, CG45494, CG45493, CG45488,
CG43784, CG33509, prd, CG9254, klar, Cpr49Ag, CG9003, CG30050, CG16800, BORCS6, Achl, CG16813, Tsp29Fa, Ste:CG33240, caup, Sodh1, His2A:CG33859, His2A:CG33856, His2A:CG33853, Galphas, CG8960, CG8281, RpL5, Rcd-1r, CG7377,
CG6040, CG15279, TwdlF, His2B:CG33876, His2B:CG33874, His2B:CG33872, CG42494, TwdlL, CG2812, CG16727, slif, pnt, lectin-30A, Ggamma30A, CG17652, CG17646, gwl, gogo, euc, SK, Osi21, Lcp65Ab2, Lcp65Ab1, PGS1, CG46397,
CG4151, CG34273, CG18088, CG17490, CG12519, CAH7, C1GalTA, 825-Oak, croc, Naa20B, CG7079, CatB, nis, raw, Drep4, CG7882, Jon99Ciii, I-t, CG16762, yellow-k, scaf, Ssk, Slmap, CPT2, CG5391,
CG43850, CG33783, CG33155, CG14960, CG13460, acs, fig, Taldo, CG5902, CG2225, CG13603, tzn, tsh, eff, TfIIS, Surf1, Strn-Mlck, Spc105R, Lgr1, His4:CG33899, His4:CG33897, His4:CG33895, His4:CG33893, His4:CG33891, CG8420,
CG3698, CG18180, CG17919, CG13044, CG10298, Atg8b, PPO2, Alp5, tun, eIF4H2, His2B:CG33882, CG43428, ind, eEF2, Rpn12R, BubR1, shu, bap, Snap29, Lime, Jon99Cii, ITP, Hsp60D, CG9555, CG6675,
CG5554, CG46301, CG45116, CG31089, CG16723, dpr12, PGRP-SC1a, CG14744, slou, puc, link, Spn53F, Sirup, Ppa, CG9395, CG9184, Amy-d, Acp63F, His4:CG33907, CG33233, CG15480, CG14282, CG13171, vlc, tll,
Shab, CG16824, smp-30, mTTF, gish, Spf45, CG5892, CG43091, CG42809, CG33640, CG32971, CG32264, CG18662, CG13841, Obp99c, CG9577, CG32816, danr, crok, conv, Ten-m, Sps1, Spn42Da, Rpn10, Prosalpha5,
ImpL2, Eaat1, CG6583, CG5435, Orp8, CG15638, RpL34b, Gel, CG8132, CG34117, CG33771, CG31848, CG30037, CG12971, CG12024, mex1, hlk, haf, TwdlB, Tsp, MsrA, CycK, CG7271, CG42525, CG33631,
CG14958, CG1416, CG13454, sinu, mRpL55, Tsp42A, Spn85F, Nhe2, Neu2, Gr85a, CG9257, CG46307, CG16815, CG11598, ATPsynD, bin, Tsp33B, Gnpnat, CIA30, CG7601, lncRNA:CR43337, CG34193, CG10859, Xrp1, Pcmt,
ND-20L, PolZ1, CG5225, CG11345, otk2, orb, grh, bru1, aPKC, Ppm1, Gr28b, Gpb5, CG7632, CG43394, CG33136, CG31759, CG3065, CG13116, CG11630, CG11309, CG10904, BobA, Npc2c, CG13063, CG13043,
ppk29, noi, eRF3, SNF4Agamma, His1:CG33831, His1:CG33828, His1:CG33825, His1:CG33822, His1:CG33819, His1:CG33816, His1:CG33810, CG9970, gNacalpha, CG13563, CG12278, soti, Mabi, CG7139, CG32447, meep, ush, tara, eIF3g1, Unr, CG9541,
CG5895, CG14852, CG13133, Orai, bnk, Rev1, Mondo, MED30, CG42531, CG34460, CG34459, CG3402, CG32982, CG32762, CG32365, CG12935, eEF1gamma, borr, aust, Mst36Fb, CG6283, CG46308, CG42784, CG17746, CG16758,
mRpS34, SIFa, Rh5, PGRP-SC1b, Muc55B, CG33290, CG33257, CG14743, lbe, Tret1-2, Sin3A, CG10512, emc, cpb, Cpr92A, CG30026, CG16904, CG15617, CG15482, CG10910, Bace, for, ThrRS, Spn28Dc, NaPi-T,
Edg78E, Cpn, Ddrgk1, CG4734, CG17786, CG17047, Flad2, CG15498, lectin-21Ca, hng3, dpp, cDIP, Epac, CG9436, CG3420, CG15021, tin, Diap1, CG4408, Alas, Drs, CG8736, CG16826, vir-1, Fam92,
CG34220, Rheb, FoxK, CG2931, CG10877, UQCR-14L, Rfx, Mst98Cb, CG9962, CG43851, CG17698, ACXC, Prx6c, Muc96D, Hipk, Cypl, Jig, CG13901, CG13887, CG12862, CG13247, CG11911, sei, gammaSnap1, Snx17,
CG9581, CG9578, CG31229, Ufd1, Ocho, NaPi-III, CG43694, CG31883, Rsod, CG16978, capt, Tango14, sif, CG43057, CG14277, CCT5
